# ESX1 (ESX homeobox 1)

Organism: Homo sapiens
Source: ChEA3 tissue library, urinary
Content: genes co-expressed with the factor in samples of this tissue

Co-expressed genes (300):
MKX, SF3B4, UBQLN4, SLC10A4, SMG5, PNMA5, NKX6-3, MYOD1, USP7, TUBB8B, OXTR, BRF2, PRDM13, RSU1P1, LY6K, GAGE2A, UNC93B5, NXF2B, TYMS, LMNB2, AC243734.1, HDGF, RP11-364B14.3, MOK, FSD1,
AC016708.2, ERCC2, RP11-543P15.1, SNRNP200, IQGAP3, MED15P8, CDKN2C, TEAD4, IGFBPL1, CKAP2L, RPL10P15, FOXM1, RP11-125O5.2, RNF182, GAGE12J, RNASEH1P2, MYBL2, NCAPD2, AC012512.1, FMN2, FAM167A, RUMY3, SLC25A24P2, SMPD4, RP11-159J3.1,
NEK2P4, GNRHR2P1, NUP153, SF3A1, CDCA8, PKN3, DAQB-143M3.10, CAND2, CLEC2L, RUVBL2, PRCC, CH17-262O2.1, AXL, INSYN2B, SNX18P7, NUP188, CCT3, MRPL9, SAP130, VPS72, RWDD4P2, RBM24, UNC93B2, TUBG1, WNT5B,
FHP1, RAD54L, MCIDAS, ZWINT, CDKN2A, NCAPH, HMGB2, FOSL1, MAGEA1, TARS2, DNMT1, ELOVL2, ARHGEF2, RAVER1, SF3A3, CCNF, CDCA4, TOE1, ENTREP3, NUP62, KIFC1, NXF2, UHRF1, DTNBP1, NF1P8,
RP4-613B23.5, SV2A, AC008268.2, IPO5, IPO4, POLR3C, SAC3D1, DCLRE1B, PIP5K1A, RAET1K, RP11-433A19.2, BTN1A1, UBAP2L, RUMY2, PHF19, VGLL2, DEK, KATNB1, ILF2, CAP2, DNAAF5, UAP1, CKS1B, INCENP, NKX3-2,
GPAT2, HMGA1P1, RNF220, PA2G4, PRMT5, LHX2, SSRP1, ANKRD63, RP11-321N4.5, RP5-961K14.1, MCUR1, RANGAP1, CHAF1A, RCC1, FGF5, CTAG2, KHSRP, TPM3, EEF2, PLAAT1, CDCA5, DAXX, COMMD1, PPM1G, WNT10B,
KIF20A, AL021546.6, IFRD2, FEN1, NOC2L, KIF2C, RHOQP1, TMEM201, AP3D1, TRIP13, ASB12, CAD, PI4KB, AC006011.4, FAF1, POMGNT2, C9orf40, GTSE1, WDR18, YBX1, COTL1, MCM2, CDC20, WDR5, SUSD5,
SGTA, CSTF2T, ERLIN2, PTBP1, RUSC1, GATAD2A, ARMC6, RPSAP53, AC254952.1, ZNF804A, KCNQ5, PSRC1, KLF16, TROAP, KIF24, TAB1, RAC3, HAX1, PDXP, POC1A, RP11-474G23.1, TMEM74, CHD1L, H2BC19P, DENND4B,
PLK1, HNRNPF, TPX2, CEP85, CNNM3, SNRPEP6, DLX1, GPATCH4, NT5DC2, E2F3, PRPF19, DAP3, TFDP1, STIP1, POLE3, PLPBP, ULBP3, PSMD4, TMEM186, AC002398.9, HNRNPD, TTLL12, CLSPN, TRAIP, THOP1,
RNF40, ATAD3A, SYDE1, SRGAP2D, ALG1L6P, EIF4EP2, EIF4G1, BOP1, DHX30, SETD1A, RUMY4, TDRKH, NUF2, KMT5A, MAGEA5P, ESPL1, RP11-512M8.5, TUBB6, KRI1, SAGE1, TP53TG3E, SART1, LMNB1, NEUROG2, BYSL,
HMSD, SPMAP2L, TAF15, PUSL1, RP11-388K12.3, RAB35, SAP25, ORC1, CENPO, FBL, MCM10, TUBA1B, GRK6, RPS2, SUPT16H, VENTXP5, FAM178B, TENM3, CARM1, HSPA8P1, ODAD2, ITPRIPL1, NCDN, TMPRSS15, MRPL37,
SRP9P1, ODAD2P1, NOL7, RECQL4, CCT5, PRDM8, CDC45, MTCO1P42, HJURP, ASF1B, PPAN, HIRIP3, SLCO1B7, CH507-236L23.2, CH507-338C24.2, HCFC1, CENPIP1, RFLNA, MPP2, RFX5, TELO2, ADISSP, MAGEA6, BUB1, MARCHF4
